Phenotype: Sclerotic foci in hand bones
Species: Homo sapiens
Database: Human Phenotype Ontology gene annotations
Identifier: HP:0004289
Parent terms: is a Irregular sclerosis of hand bones

Genes with this phenotype in their diseases (1):
- LEMD3 (LEM domain containing 3): Isolated osteopoikilosis (ORPHA:166119, frequent)
